CLDN11 (Homo sapiens): relations recorded in curated interaction databases

CLDN11 interacts with AKT1S1 (BIND) [PMID 15924147]; AMIGO1 (IntAct/BioGRID) [PMID 32296183]; ATN1 (IntAct) [PMID 32814053]; BAX (BIND) [PMID 15924147]; BBC3 (BIND) [PMID 15924147]; BLVRB (BIND) [PMID 15924147]; C16orf54 (IntAct/BioGRID) [PMID 32296183]; CD209 (BIND) [PMID 15924147]; CDC42EP5 (BIND) [PMID 15924147]; CNOT3 (BIND) [PMID 15924147]; CYTH2 (BIND) [PMID 15924147]; DPP9 (BIND) [PMID 15924147]; ERCC1 (BIND) [PMID 15924147]; ERCC2 (BIND) [PMID 15924147]; FNDC9 (IntAct/BioGRID) [PMID 32296183]; FOSB (BIND) [PMID 15924147]; FUT3 (BIND) [PMID 15924147]; GDF15 (BIND) [PMID 15924147]; GIPC1 (BIND) [PMID 15924147]; GPI (BIND) [PMID 15924147]; ICAM1 (BIND) [PMID 15924147]; IER2 (BIND) [PMID 15924147]; IL11 (BIND) [PMID 15924147]; INSR (BIND) [PMID 15924147]; ITGB1 (HPRD) [PMID 11309411].
CLDN11 interacts with JUNB (BIND) [PMID 15924147]; JUND (BIND) [PMID 15924147]; KCNJ14 (BIND) [PMID 15924147]; KLK3 (BIND) [PMID 15924147]; KLK6 (IntAct) [PMID 32814053]; KLRC1 (IntAct/BioGRID) [PMID 32296183]; LENG1 (BIND) [PMID 15924147]; LENG8 (BIND) [PMID 15924147]; LENG9 (BIND) [PMID 15924147]; LIG1 (BIND) [PMID 15924147]; LMNB2 (BIND) [PMID 15924147]; MYADM (BIND) [PMID 15924147]; NDUFA3 (BIND) [PMID 15924147]; NR2F6 (BIND) [PMID 15924147]; OAZ1 (BIND) [PMID 15924147]; PIN1 (BIND) [PMID 15924147]; PNKP (BIND) [PMID 15924147]; PSMC4 (BIND) [PMID 15924147]; QPCTL (BIND) [PMID 15924147]; RPS9 (BIND) [PMID 15924147]; SARS2 (BIND) [PMID 15924147]; SHISA3 (IntAct/BioGRID) [PMID 32296183]; SIGLEC12 (BIND) [PMID 15924147]; SMIM3 (IntAct/BioGRID) [PMID 32296183]; SNRPA (BIND) [PMID 15924147].
CLDN11 interacts with SNRPD2 (BIND) [PMID 15924147]; SPINT1 (IntAct/BioGRID) [PMID 32296183]; SPTBN4 (BIND) [PMID 15924147]; TBC1D17 (BIND) [PMID 15924147]; TBXA2R (BIND) [PMID 15924147]; TFPT (BIND) [PMID 15924147]; TGFB1 (BIND) [PMID 15924147]; TMEM80 (IntAct/BioGRID) [PMID 32296183]; TNFSF14 (IntAct/BioGRID) [PMID 32296183]; TSEN34 (BIND) [PMID 15924147]; TSPAN3 (HPRD) [PMID 11309411]; TSPAN4 (HPRD) [PMID 11591653]; TTYH1 (BIND) [PMID 15924147]; XAB2 (BIND) [PMID 15924147]; ZNF302 (BIND) [PMID 15924147]; ZNF610 (BIND) [PMID 15924147]; ZNF613 (BIND) [PMID 15924147]; ZNF880 (BIND) [PMID 15924147]; ZP3 (IntAct/BioGRID) [PMID 32296183].